Organism: Rattus norvegicus
Source: Alliance of Genome Resources disease annotations
Evidence codes: IEA electronic annotation

Associated genes (1):
- Musk (muscle associated receptor tyrosine kinase): implicated via orthology, IEA based on MUSK (Hsa)

Disease: fetal akinesia deformation sequence syndrome 1
A fetal akinesia deformation sequence that has material basis in homozygous or compound heterozygous mutation in the MUSK gene on chromosome 9q31.3.
Identifier: DOID:0111377
Synonyms: arthrogryposis multiplex congenita, pulmonary hypoplasia; Arthrogryposis multiplex congenita, pulmonary hypoplasia, cryptorchidism, and unusual ophthalmological findings; Arthrogryposis multiplex congenita with pulmonary hypoplasia; FADS1; Fetal Akinesia Deformation Sequence 1; Fetal akinesia sequence
Parent terms: is a autosomal recessive disease; is a fetal akinesia deformation sequence syndrome
